Gene set: hsa-miR-1279
Species: Homo sapiens
Database: Harmonizome dataset TargetScan Predicted Conserved microRNA Targets
Description: microRNA 1279. microRNAs (miRNAs) are short (20-24 nt) non-coding RNAs that are involved in post-transcriptional regulation of gene expression in multicellular organisms by affecting both the stability and translation of mRNAs. miRNAs are transcribed by RNA polymerase II as part of capped and polyadenylated primary transcripts (pri-miRNAs) that can be either protein-coding or non-coding. The primary transcript is cleaved by the Drosha ribonuclease III enzyme to produce an approximately 70-nt stem-loop precursor miRNA (pre-miRNA), which is further cleaved by the cytoplasmic Dicer ribonuclease to generate the mature miRNA and antisense miRNA star (miRNA*) products. The mature miRNA is incorporated into a RNA-induced silencing complex (RISC), which recognizes target mRNAs through imperfect base pairing with the miRNA and most commonly results in translational inhibition or destabilization of the target mRNA. The RefSeq represents the predicted microRNA stem-loop. [provided by RefSeq, Sep 2009] (NCBI Entrez Gene Database, 100302182)
Link: http://www.targetscan.org/cgi-bin/targetscan/vert_70/targetscan.cgi?mirg=hsa-miR-1279
Set type: microRNA
Association: target gene-microRNA associations predicted using conserved miRNA seed sequences
Measurement: association by computational motif search

Genes (255):
ITGB8 CYBRD1 ZNF395 DLX2 GABRB3 TCF12 METAP1 ZFAND6 MGAT3 ODF2L NRP1 BCL9L RFTN2 GPBP1 BECN1 PARP8 NIPAL1 HAPLN1 GNPDA2 SYT1 SLC7A11 PKNOX1 NAALADL2 VTCN1 TRIM33
EMX2 SYT11 FBXL7 GPR155 WDR37 EPHA5 FHIP1B UTP3 CHML ZC3H6 CD2AP ANKRD17 PDGFRA FERMT2 ALKAL2 SORL1 COL4A1 GNAI3 DDX46 AGO3 NKRF ATG4C BCL11B VNN1 ESRRG
KCTD9 SLC12A5 TAGAP MICOS10 CD69 OTX2 CALM2 RAB6A FPGT OXTR SIX4 PTEN ADAM10 TOX3 GFPT1 CILK1 ERBB4 PPARGC1B SMAD2 TSC1 CNTN1 EMSY AZI2 C17orf75 IGF1R
ZFYVE21 MYO5A TACC2 ARFGEF2 MFN1 NEFM TNFRSF10D TNFRSF10B OSBPL11 MLLT10 EDEM1 USP36 SASH1 MAPK10 MTF1 FAM135B U2SURP CPSF6 ACVR2A PLEKHG7 TENT5A KCNK3 ANTXR1 CLCN5 ZFP36L2
SLC26A7 SHISA9 CNTN3 NPEPPS ZNF280D DLL4 DDA1 CADPS PPFIA2 EP300 SMG7 NUDT21 ATXN7L1 ANKRD44 PDZD2 BTBD3 EGR2 ARB2A POU3F1 MN1 CYP26B1 DENND5B RBM24 ZNF146 WDR76
CCNJL KCNQ3 TNR ADGRA2 LPGAT1 MSRB3 NDST3 CEP44 RORA FHIP2A PJA2 PURA GPR12 RXRA ZC3H14 XRN1 CLDN11 RANBP2 CDK19 ABCA12 PLXNA2 USP6 FXR1 ZMYM2 RAPGEF5
CNIH2 FLT3 GJB4 GPAT4 ORMDL2 RAG1 SLC20A1 CUL2 CELF2 SOX11 SAP18 LDLRAD4 ENC1 PTPRJ MGAT4A PHAF1 TNRC6B RABL3 NLGN4X TENT4B REPS2 HECW2 RBM19 CPEB2 VAPA
UBE2H ZFTA FOXP2 UNKL YWHAZ RABEP1 NFIA RALGAPB EHF FAM120A SOX4 PPP1R12A NETO1 PRKAG2 KDM7A ERG MED14 NLGN4Y TBX3 B3GNT5 SP8 ANGPT2 GREM2 OXSR1 TTC14
SMAD4 GATA2 ZFHX4 EPC2 AGFG1 HIC2 DUSP16 ATG13 EIF4E CCNG2 DLGAP2 RAB31 DPP10 PCYT1B SLCO3A1 ZNHIT6 PDE4D HRH1 XPR1 TFDP2 ZNF148 KCNN3 CHP1 DNAAF9 FBN1
UBASH3B ANKRD12 NR3C1 PAG1 RBMS3 RPS6KB1 E2F3 ATRNL1 ANKRD52 TACC1 PALM2AKAP2 SETBP1 KLHL24 SCAI MEX3A MAVS FOXK2 PAQR5 TBC1D30 SHISA6 FUT9 FLT1 LPP MAPK1 GXYLT1
CSRNP3 ETNK1 SBNO1 FGF12 BTG2
